GO term: endoplasmic reticulum subcompartment
Species: Xenopus tropicalis
Database: Gene Ontology annotations
Description: A distinct region of the endoplasmic reticulum.
Identifier: GO:0098827
Parent terms: is a organelle subcompartment; part of endoplasmic reticulum
Child terms with annotated genes: endoplasmic reticulum membrane (742); terminal cisterna (1); endoplasmic reticulum tubular network (13)
Aspect: cellular component
Further genes annotated only to more specific terms: 744
Evidence codes: IEA electronic annotation

Genes annotated directly (1):
- atl1 (atlastin GTPase 1): located in, IEA
